HEY
Homo sapiens, Enrichr library DepMap WG CRISPR Screens Sanger CellLines 2019

Set type: genes whose CRISPR knockout reduces the fitness of a cancer cell line
Resource: https://depmap.org/

Genes (398):
PTPA USP1 WDR74 UNC119 SRP72 LAMTOR4 TELO2 HMMR CLASRP SHLD2 SOD2 PARL MCTS1 BNIP3 PPP2CA MRPL45 MMS19 ELMO2 KTI12 RLIM ZNF285 JUN XRCC2 FOSL1 CNOT1
NAA25 NCKAP5L PFN1 BTF3L4 NOC3L PRB1 MAU2 RAD51D RPP25L TNPO1 IGLON5 VEZF1 RPN1 HUWE1 SPMIP10 NEK2 PGK1 SHQ1 INTS15 KCTD10 DNAJC19 PPP1R14B TRPM7 EPC2 RAD51B
SUPT4H1 IPO9 GTF3C5 BAK1 WWTR1 UBA5 LIN54 TIPARP CCNB1 BTF3 BRI3 NOP53 HIGD2A XPOT ACLY PUM3 PRB4 ARHGAP11A ESCO2 TRMT6 MED12 CCNC CDK4 TPRKB LY75-CD302
POT1 ALG10B NELFA PABIR1 TRMT61A USP8 SKP2 IFNA1 PFDN1 MTRF1L RMND1 PSMG1 POLR1E NDC1 BUD13 GTF3C4 TRIM37 NDE1 APIP CDK2 NUP35 E2F3 SMS TOE1 ADAT3
DYNLT1 VBP1 FUBP1 FEN1 GOT2 WDR55 NDUFC2 TUBB4B STEEP1 RAB5A CDC25B WDR24 SINHCAF ARID4B ZNF574 RTEL1 ZCRB1 COX6A1 KRTAP9-6 LAGE3 YWHAZ RAD9A GMNN DDA1 ATP5MC1
MMGT1 LSM14A TRIM61 ACTR1A IFNA21 ATP5MC2 UTP23 HYOU1 TPI1 UBQLN4 ADH5 DERL1 VCF2 TIMM17A PAF1 SLC25A5 NOTCH2NLA FAHD2B PTPMT1 NSMCE2 MBTPS1 PPAN-P2RY11 UBA6 C19orf53 ARPC3
VOPP1 KRTAP5-8 KIFC1 FBXO42 DDX55 TAF1D RBM18 LIN37 MPRIP GPI CDK6 DAP ETFRF1 TXNRD1 OSBP NAF1 EIF4G1 POLR2M TTC4 VCPIP1 PSME3 EIF4G2 GTF2H4 TSEN2 MIOS
DNAJC9 TMEM258 PA2G4 BAP1 TIMCC CDIPT WDR48 POM121 SNAP23 MOB4 VEZT ZNF212 GABPB1 FTSJ3 ELP5 FNTB CEP57L1 LAMTOR2 METTL15 DHX33 CFLAR NOL11 POLR1G DSTN PAK2
CFL1 INO80B METAP1 MORF4L1 SKA3 DHPS SYNCRIP CIRSR VPS35 NASP XAGE3 ZWILCH PDCD5 SLC25A38 PGS1 CCDC12 TSEN34 METAP2 ELF2 MCPH1 SRP14 PRP4K SPRR1B HUS1 PIGC
HSCB FGFR1OP2 AIRIM IPO7 MCMBP NDOR1 TYRO3 PTMS ARFRP1 DHX35 AMY1B INHBE CCAR1 PLEKHM1 MRPS25 VRK1 POU5F1 RBM48 PFDN5 MYL12A KRT86 XRCC3 TUBG2 LGALS9 CDS2
FAM133B MRPS18A PPP4R2 CENATAC RRAGA PNKP EAPP TAMM41 WDR83 EMC2 PPM1D DYNLL1 CRIPTO UBE2H DDX11 PPIE CMTR2 ANAPC15 PIP5K1A CD3D THG1L GAPDH RAB1B CHORDC1 RAP1B
KRTAP5-5 URM1 SRSF6 MPHOSPH6 NHLRC2 UGT1A7 VTI1B MRGBP LPCAT3 H2AC12 GNB1L ELP2 FAR2 ZMAT2 AK4 CHD4 CAND1 GTF3C3 MIX23 SVBP USP7 TAF8 RBM28 TRIM49 DPY30
PLA2G12A SCG5 MRPL37 PRAMEF22 TSEN15 NACA GEMIN2 KRTAP9-2 UBE2N HNRNPM SCAP MBTPS2 CUL1 ASH2L LMNA ATP5PO CTU1 CXXC1 DNAJA1 METTL5 YPEL5 CFAP20 ZRSR2 TOMM20 ST3GAL1
TAF5 RTCB KIAA2013 HIRA NUDCD3 INTS10 HSPD1 UBA3 NXF2 ACTR8 TAF13 CCNL1 INTS12 UQCRH H3C11 GCSH ELOF1 ELP6 GAR1 ABHD17A DNAJC11 OIP5 ACTR3 ALG13 SEC61B
NSMCE3 WAC POC1B NUTM2F RDM1 SUCLA2 XCL1 GFER PIN4 CHCHD3 PELO MOCS3 TBCE IFNA4 DNMT1 MPHOSPH8 MSTO1 RNF103-CHMP3 PRAC1 PYURF EHMT2 PDS5A POLR1D DPAGT1 FOXM1
ZNF236 ZFP36L1 NIPBL ZNF705D NOC4L CHMP5 USP36 MDM2 ITGAV CNTNAP3B KRAS EEF2KMT LSM10 SRF NDUFA11 CTU2 SCGB1C1 ZNF593 CHD1 ORC5 FAM25A SPTLC1 SNRPC
